Disease: neurooculocardiogenitourinary syndrome
Species: Danio rerio
Database: Alliance of Genome Resources disease annotations
Description: A syndrome characterized by impaired growth and anomalies of the ocular, craniofacial, neurologic, cardiovascular, genitourinary, skeletal, and gastrointestinal systems that has material basis in heterozygous mutation in the WDR37 gene on chromosome 10p15.3.
Identifier: DOID:0111675
Synonyms: NOCGUS
Parent terms: is a autosomal dominant disease; is a syndrome
Evidence codes: IEA electronic annotation

Associated genes (1):
- wdr37 (WD repeat domain 37): implicated via orthology, IEA based on WDR37 (Hsa), Wdr37 (Dme)
